Organism: Homo sapiens
Source: Harmonizome dataset GeneRIF Biological Term Annotations
Set type: biological term
Association: gene-biological term associations from literature-supported statements describing functions of genes
Measurement: association by literature curation

Genes (12):
TEN1, TERT, CTC1, NEWENTRY, CHGA, CORT, GAL3ST1, GHRL, LSR, MPST, STN1, CTH

Set: cst
